Organism: Homo sapiens
Source: Human Phenotype Ontology gene annotations

Genes with this phenotype in their diseases (1):
- PSTPIP1 (proline-serine-threonine phosphatase interacting protein 1): pyogenic arthritis-pyoderma gangrenosum-acne syndrome (OMIM:604416, 9/10)

Phenotype: Sterile arthritis
An inflammatory arthritis characterized by purulent synovial fluid with neutrophil accumulation, but with negative cultures.
Identifier: HP:0040310
Parent terms: is a Arthritis
